hsa-miR-4703-3p
Homo sapiens, Harmonizome dataset TargetScan Predicted Nonconserved microRNA Targets

Link: http://www.targetscan.org/cgi-bin/targetscan/vert_70/targetscan.cgi?mirg=hsa-miR-4703-3p
Set type: microRNA
Association: target gene-microRNA associations predicted using nonconserved miRNA seed sequences
Measurement: association by computational motif search

Genes (259):
RNF125, ADH7, PCYOX1, CFAP418, CPNE8, YBX3, CLDN20, NMI, HGF, NAALAD2, ZNF239, DGKB, MDN1, MAP3K1, MARVELD3, LAMP2, FCHO2, LAMB1, DUSP16, UCK1, CELF6, GTF2F2, AMDHD1, OXNAD1, HECW1,
FBXL13, ZNF470, DTNA, NT5C2, SUSD3, DDX52, ZYG11A, FARP2, PARK7, NHLRC2, SMPD4, VGLL2, PHF12, CTXN3, ADAMTS17, SUZ12, CYP2S1, TNR, EXTL2, C12orf75, MYOT, ANKRD34A, HVCN1, PTCH2, GRPEL2,
SP6, LRRN1, FAM161B, GADD45A, AKR1C3, ARFRP1, RMP64, RALGPS1, ZNF326, SMC6, KLHL12, EPM2AIP1, PACRGL, RBM11, FGFBP2, ADAMTSL3, EPPIN-WFDC6, DYNAP, RHOF, MS4A3, SELENOS, DLC1, RASGEF1A, PRKN, WASF2,
CTBS, TRIM50, TKTL2, TRIM9, PPM1D, SLC2A12, AKR1D1, KLHL20, TMEM183A, AP5M1, RHOA, DEUP1, ARK2C, ITGA2, TMEM183BP, SCN2B, TCEAL5, USP24, SEPTIN6, TMPRSS11E, SSTR1, GATA6, RFC3, ADGRF1, EDNRB,
YAF2, ZDHHC3, PLEKHF2, UBE4A, ZNF75D, CLINT1, IFT140, KDM3A, TMPRSS11D, DAB2, RNF216, SLC38A2, GUCY1B1, GLCE, BIRC6, PKP2, MTERF1, RAP1B, ZNF709, CHORDC1, PRIMA1, PPM1N, ERBIN, PHYHIPL, HSBP1,
PICALM, PTPRD, ATXN3L, C21orf91, OSGIN2, DNAJB4, MAP4K5, CISH, STAM, SERPINB13, SASS6, SH3GLB1, NRIP1, OTUD6B, TCAIM, TEX9, CYP1A1, KLHL7, TPD52L1, SATL1, VPS37D, FAM177A1, BPIFC, HSD11B2, EXOC4,
FAM120C, SLC9A6, ITPRID2, SF3B6, HSP90AA1, FRAS1, ZCCHC7, B4GALT6, PROK1, SF3B3, ESRRG, CRP, ZMYM6, MAPRE2, FBXO47, ATP2B1, KCNIP4, CDK16, VGLL3, KDM1B, ECHDC1, ADPRS, KRTAP24-1, TMEM184C, EDEM3,
COL19A1, CAV2, TRAF6, GATA3, CADPS, RNF170, CCNG1, ANXA3, SELE, C9orf72, CORIN, UQCC1, APRG1, QRSL1, UBA5, MTX3, NCS1, SBSPON, RAB43, KPNA3, SERPINB5, CD1C, TTF1, KIF3A, FBXW2,
APEX1, SEC24A, VEPH1, CAMK2D, RBAK, MOG, SMU1, RNF20, COG6, LAMA4, TNIK, SCN4B, CTSO, AMACR, DISC1, HBB, FAM229B, EDDM3A, SLC5A12, CCDC146, DIPK2A, ZNF81, PTPRC, MUCL1, SDC3,
FAM20B, ATPAF1, VPS37A, RAB8B, BCAM, LRRFIP2, IMPG1, HYDIN, ANO5, CBLL1, ICMT, KCNH8, MIR646HG, ALDH3A2, HSPA14, GPRIN3, MCFD2, DTWD1, EPB41L4A, LGSN, TTC33, NETO2, CPLANE1, SCUBE3, SERPINA1,
HDAC2, CYSLTR2, CCL23, ZNF627, HASPIN, TBC1D14, EMC7, LSM1, CREBL2
